# FBXW4

Organism: Homo sapiens
Source: Enrichr library BioPlex 2017
Set type: proteins that physically interact with the named protein or belong to its complex
Resource: http://bioplex.hms.harvard.edu/

Genes (14):
- CCT6B (chaperonin containing TCP1 subunit 6B)
- TCP1 (t-complex 1)
- PDCL3 (phosducin like 3)
- PDCL (phosducin like)
- PDRG1 (p53 and DNA damage regulated 1)
- TXNDC9 (thioredoxin domain containing 9)
- CCT7 (chaperonin containing TCP1 subunit 7)
- CCT4 (chaperonin containing TCP1 subunit 4)
- CCT5 (chaperonin containing TCP1 subunit 5)
- CCT2 (chaperonin containing TCP1 subunit 2)
- CCT8 (chaperonin containing TCP1 subunit 8)
- CCT3 (chaperonin containing TCP1 subunit 3)
- CCT6A (chaperonin containing TCP1 subunit 6A)
- SUPT6H (SPT6 homolog, histone chaperone and transcription elongation factor)
